# heart (part 1 of 3)

Organism: Homo sapiens
Source: Harmonizome dataset GTEx Tissue Gene Expression Profiles
Set type: tissue
Association: gene-tissue associations by differential expression of gene across tissues
Measurement: gene expression by RNA-seq

1: A hollow muscular organ of vertebrate animals that by its rhythmic contraction acts as a force pump maintaining the circulation of the blood. 2: A structure in an invertebrate animal functionally analogous to the vertebrate heart. (BRENDA Tissue and Enzyme Source Ontology, BTO_0000562)

High expression (1073):
NAV2-AS2, C1orf105, MLYCD, LRRC10, PTDSS1, EIF1B, NPPA, ATP5PF, ATP5PD, ATP5PO, SMYD2, FITM2, ANKRD1, UQCRH, UQCRB, SDHA, XPR1, MYOZ2, RPL35P6, NDUFB6, MYL7, MYL4, MYL3, COQ3, TIMMDC1,
OXCT1, NPPA-AS1, COXFA4, SCN5A, CCDC141, MYBPC3, MDH1, TNNT2, TNNI3, LINC00881, NPPB, MIMS1, SBK2, NDUFS5, NDUFS6, OXCT1-AS1, COX7B, PXDNL, COX6B1, SCN10A, NDUFAB1, TIMM21, CYCS, TMEM126A, BMP10,
LIN9, MYH6, OPN5, NDUFA1, MLF1, SLC41A1, NDUFB7, NDUFA6, TUBA3E, MFN2, LINC00208, TECRL, PDHA1, TIMM8BP2, NDUFA8, MYBPHL, TNNI3K, KLHL7, ATP5ME, NDUFA9, LARGE-AS1, RYR2, NOAZFP, ATP5F1A, CDIN1,
MYLK3, TMEM182, REC114, MSRB2, SMCO1, ATP5PB, ATP5MC3, COX7CP1, SDHB, NDUFA12, MYH7B, NDUFB3, ATP5F1B, LAPTM4B, NTMT2, PAM, SLC25A11, CYC1, POPDC2, NPY6RP, COX6C, NDUFB1, NDUFAF5, EXOG, TOMM40L,
COX5A, KCNIP2-AS1, IDH3A, LARP4P, TUBA3D, COX4I1, EIF1AY, ARMH3, SLC25A30, PRSS42P, SLC25A3, GJA3, OR10P1, NHLRC2, GATB, MRPS36P1, ACTC1, ATP5MC1, RD3L, SLC8A1, ADPRHL1, ECSIT, NMRK2, DDTP1, RABGAP1L,
SLC8A1-AS1, KGD4, DAND5, DNAJA4, DMAC2, COX5B, NDUFV1, MPP3, P2RX3, ITGB1BP2, MRPS23, SIRT5, HCN4, NKX2-5, UQCRC1, RILPL1, ATP5MJ, KCNIP2, COQ10A, ATP5F1CP1, ATP5MK, ATP5MKP1, CSRP3, NDUFB5, GRXCR2,
DCUN1D2, SBK3, TCF15, EEF1DP3, ATP5MG, HSPB1P1, NDUFA10, ATAD1, TMEM65, KLHL31, ATP5F1C, SNRPC, UQCRC2, SLC25A4, EIF3K, FABP3, MTIF3, COX7C, NDUFC1, FHOD3, MYL12A, RBM20, CORIN, LINC00364, CDRT8,
MT1HL1, FPGT-TNNI3K, PKD1L1, MAPDA, MAPKAPK2, ASB18, XIRP1, MRPL41, DPY19L2P1, USP28, ETFDH, TENM2, LINC00283, HIF1A-AS2, PRADC1, PRKAG2, CACNA1C-IT2, BSG, HRC, BZW2, CAMK2D, COX7A1, CASQ2, MIR5187, NDUFB10,
PPIAP16, MGST3, CISD1, ADAM1B, MICOS13, NDUFV3, NDUFS1, MPC1, GOT2P2, CRIP2, LSMEM2, HSPB7, HHATL, UQCC2, PDHB, PDZRN3-AS1, NEK7, OGDH, HSPB3, ACO2, PKP2, NDUFAF4, MYOM2, HIGD1AP1, MAPKAPK3,
DLD, NEBL, CRYAB, LINC00649, CKMT2, ATP5MF, SLIRP, LDHB, PPP1R1C, PPM1K, NALF2, RPL5P19, UQCRQ, CPT1B, MRPS36P4, SEPHS1P4, DLAT, EXOC6B, ATP5F1AP2, PRR32, NDUFS7, DGLUCY, PRSS44P, LARGE1, B3GALT2,
RPL5P14, FBXO40, GOT1, MRPL35, FH, SGCG, NNT, IL25, FUNDC2, MRPS7, NDUFB2, OR6C68, DIRAS1, NDUFB2-AS1, FGF18, SMPX, NUDT4, NDUFA3, NDUFB1P1, GHRH, PLN, BTF3L4P4, SYNPO2L, FHL2, GALNT16,
BOLA3, CYCSP55, TRIM55, ZNF622, XRCC4, MYL2, VDAC2, C14orf180, HADHB, TATDN2P3, IMMT, KCNJ8, CS, LRRC53, GOT2, MTND1P21, LRTM3, DKK3, TSPAN9, NUDT4B, APOOP5, FGF12, OR5K1, LDB3, MYH7,
CDK18, TBX20, UQCRFS1, HSF1, CDH2, MRS2, RPS12P21, DTWD2, UGT2A3P7, ISCA1P6, PPP2R3B, MYZAP, FSD2, PDLIM5, GPR22, NDUFS2, SRGAP3-AS4, PDCD5, TCF24, CLGN, COX7A2, WDR62, LRRC14B, LDHBP2, NUBPL,
DDO, HACD1, SPHKAP, MAP7D1, NDUFV2P1, NUDT8, ASAH1, DECR1, CHCHD10, MED9, MTERF3, SGCD, VN1R28P, PDE1C, GTF3A, ST8SIA2, ATP8A2P3, UQCR10, ASB11, COQ9, RHOQP3, ASB15, SRL, DHRS7C, VDAC1P6,
UNC5B-AS1, SLC35G3, GPD1L, TUBBP2, FITM1, MRPL15, MIR6723, COX6A2, LINC01545, TCAP, IGSF5, PPP1R12BP2, ATPAF1, PLCL1, SMYD1, ATP5PFP1, CYCSP39, DUSP3, PTP4A3, LMOD2, PLCXD3, APOO, UBE2V1P5, NDUFA5, ACADM,
AK3P3, C10orf71-AS1, ECH1, ALPK2, TLL2, MYOM1, MTUS2, NDUFS4, UNC45B, TNNC1, MAEL, HCCS, MB, CRPPA, TPST2P1, MRPS9, PPP1R3A, ABLIM1, CPTP, FASTKD1, STYXL2, ATP5F1D, DDTL, MYOM3, PVR,
PDE3A, PPIL1, OTOGL, RTN4IP1, CTNNA3, PLPP7, TMEM178B, SLC4A3, ESRRAP1, SDAD1P4, ZFP57, SLC16A7, PRSS45P, NDUFV2, SLX9P1, KCNJ4, GHITM, ACTN2, ASB10, RHOQ, C3orf18, TBC1D7, SPAG7, ADAM23, PDHX,
UBE2L2, PRKAR1A, PRKAA2, IDH3B, TMEM143, SORBS2, RHOQP2, RPL21P116, ARGFX, SLC25A12, TBX5, LRRC39, RPL7AP33, SELENOW, EGLN3, PERM1, MRPS30, ANKRD2, TPM1, MRPL47, CPNE5, NDUFB4, COX8A, AK1, ATP1A3,
RPL7P3, SLC16A1, DOK7, PTGES3L, DYRK3, NDUFB9, TRIM69, RPS2P32, COX10, RBMS3-AS2, BCO2, CACNA2D3, APOBEC2, ATP2A2, PLA2G5, NDUFS3, ADRB1, MTND1P23, INSYN1, HSDL2, VDAC3, ACOT13, SHD, TIMM17A, VWC2,
PEBP4, MTRNR2L1, OTUD1, MEMO1P3, DNAJC19P9, ANO5, PAQR9, B3GALNT1, NDUFB8, COLQ, TOM1L2, RRAD, TIMM50, C10orf62, MTND2P28, NRAP, MYO18B, PGP, MYPN, TYRP1, SLCO5A1, CHCHD3P3, LMOD3, LRRFIP2, TRIM54,
KBTBD13, CAV3, TKTL1, MIR1-2, NKX2-6, OPA1, MLIP-AS1, HMOX2, KLHL38, STARD7, C10orf71, PTGDS, CMYA5, SUCLA2, SLC30A3, HADHA, DIPK1C, XIRP2, ADCY6, RPL3L, SNTA1, VDAC1, CAVIN4, MZT2A, PDE4DIP,
TXLNB, NT5C1A, AKAP3, CACNA1C-IT1, CKM, ACTA1, CHCHD3, ABRA, HPR, CHRNE, C19orf47, CCDC197, GBX1, NIPSNAP2, GYS1, TRIM63, COPS5, ASB14, ZNF106, ENO3, MOG, DSC1, DCAF6, CTSL3P, TTN-AS1,
TTN, UGT2B4, IDI2, MRPL39, MTLN, PFKM, PROB1, FEM1A, ASB12, GRM1, KRABD3, TUBA8, TRDN, VLDLR, PCDHGC5, KIF1C, ALDOA, OBSCN, MRPL46, CYSLTR2, LRRC2, METTL21EP, VDAC1P2, HAX1, RCAN2,
MALSU1, PITX3, MTRNR2L2, VDAC1P1, GLRX2, NFE2L1, QRFPR, MTND5P11, BAG3, PCDHGB8P, ART3, MTFR1L, BTBD1, RBM24, LINC00159, DMAC1, LRRC49, MDH2, MGAT5, EEF1A1P31, PHKG1, DPYSL4, EIF5B, GRIP2, TMOD1,
MTRNR2L8, AFG3L2, SEPTIN14P23, YAF2, NDUFB11, MIR1-1HG, ALDOC, CCDC63, NDUFS8, SH3BGR, MIR133A2, SLN, NEXN, AVEN, AKAP6, TIMM8B, CFL2, LINC00624, F8, MRPL51, PACSIN3, MYADML2, LYNX1, ADSS1, SCN2B,
KCNA7, PPFIBP1, ST3GAL6-AS1, ST3GAL6, UBR3, PRKACA, CACNA1C-AS4, USP13, ANKRD9, MARCHF3, CASQ1, GPI, RNA5SP296, MLIP, LINC00189, MRPL33, IDH2, GFM2, PDK2, UBE2D4, HAMP, HSFX1, TMT1B, PCARE, KLHL34,
CAND2, RNF115, LINC00458, CRYM, GTPBP8, DUSP13B, CNN2P3, HSPA8P8, IP6K3, HMGB3P12, ANAPC11, POPDC3, FGF23, ST3GAL1, EEF1A2, ETFB, PRDX2, PIN4P1, SH3RF2, PPP2R3A, SCHIP1, PRKN, SPTB, ADAM18, RBPMS2,
WDR31, CA14, DDX1, MCRS1, SUCLG1, TMEM116, TUBB4B, MTRNR2L12, SAMD4A, ADAM11, GRIN2A, TRAK1, DYNLL2, GET1P1, CIB2, ABCB10P3, NDRG4, ERCC1, KBTBD12, PLCL2-AS1, KLHL41, DNAAF3, SELENOK, KCNA5, SLC38A8,
GLP1R, CCNQ, UBAC1, ETFA, INKA2, ELOCP2, SSTR5, ABCB10P1, CERS6, USH2A, GSG1L, UQCRFS1P1, S1PR3, PGM1, MYO18A, PTGES3L-AARSD1, ZNF728, USP2, FGF12-AS1, TIMM23, NEXN-AS1, HEY2, SRPK3, RAB6B, RETREG1,
TBX5-AS1, CRIP3, KPNA4, FILIP1, OR6C70, DEXI, ILRUN, COX14, RMDN1, MRPS33, TTC1, EIF5AP4, ABCB10P4, AAMDC, KLHL30, PCDHGC4, RPL36AP40, FAM78A, GABRA4, ALPK3, PPTC7, MRPS22, SLC6A10P, CEP85, PLCL2,
CRADD, SYNPO, ANAPC16, NKAPL, TANGO2, SIPA1L2, OPLAH, POPDC1, CFAP61, TNNT1, B3GLCT, PPFIA4, ATP5F1EP2, MRPS28, TMLHE, LRPAP1, GATA4, MTRNR2L10, MIPEP, CLIC5, MRPL1, TACC1P1, COL23A1, RASGRP3, ESRRA,
PGPEP1L, OXCT2P1, OPA3, FRMD3, YBX3P1, MTUS2-AS1, ANK1, ASIP, LPL, JMJD6, SYNDIG1, HADH, PYGM, DNAJC5G, AFG3L2P1, FNDC5, FXR2, TMX4, SPATA24, GSTO1, SLC5A1, RPS27P12, ASB8, TMEM38B, OR6C2,
ADAMTS7, C11orf21, NDUFAF1, ELOC, PKIA, GJD2, PPP1R12BP1, SLX9P3, NBPF13P, ENAM, NFU1, CDH19, PSMD8, C6, ANK3, SNRPGP3, FGF7P2, PDP1, ABCB7, PTPN20, SLC9A3P3, MAPRE2, CCSER2, ATP1B4, MTAPP1,
UROS, MMACHC, MTRNR2L9, ANK2, CDCA2, LYRM7, S100A11P2, GALNTL5, MACROD1, COMMD1, FLNC, STAU2, SNRNP25, GLRX5, DESI1, CYP2J2, HOMER1, MRPL16, PPARGC1A, MRPS18B, SCARNA20, RBFOX1, NES, TSPAN18, NIPSNAP3B,
MYL6P2, RAD9B, CYP4F30P, RNF207, HSPB8, RPS4XP7, AURKAP1, CYP4F62P, CERS6-AS1, DPF3, EPS15L1, COX17, AQP7, UBE2B, TACC2, KIAA0232, GATD3, UQCC1, NMNAT1, PDE7A, SLC27A6, HSP90AB2P, ISCA1P1, GAPDHP1, RRAGD,
IFTAP, PTPN5, HIGD1B, LINC02905, UBL4A, AIFM1, MTRF1L, SYNPR, CSDC2, VGLL2, ITLN1, NUDT7, HJV, DNAJC19, MRAS, SIRT4, CD36, LRRC20, TNNI1, KYNUP2, ATP5F1E, EXTL3, DLST, FRMD5, TLCD4,
UBE2D1, CMTM5, GRIN2C, ZNF233, C1QTNF1-AS1, TIMM8A, SLC5A12, MARCHF11, CCND2, PPP2R1A, UBE2QL1, GCOM1, CMC2, RPL39P40, FLACC1, ASPG, TMEM71, HIGD1A, RAPGEF4-AS1, ELOA2, F8A3, SLC2A4, LCLAT1, HMGB1P39, FAM110B,
MAPK4, KCNJ12, TP53INP2, HMGB3P26, GAPDH, APOB, PHACTR1, TDRD1, DYNC1LI1, VWA8, PIP5K1B, DMPK, WNK2, ST8SIA6, GMPR, RAB12, SCN1B, KLHL40, CIAPIN1P, ZBTB47, CHRM2, RPL11P5, VN1R90P, SVOP, GUCA1C,
ISCU, RAB21, RCN1P1, UBE2U, FAM216B, CYB5R1, DUSP29, SLC1A3, HIGD1AP14, MAP4, AP1S2, COX17P1, FRMPD4, RNF10, COQ6, KRT8P23, HAND1, LYPLAL1, PPP1R13B, ST8SIA5, TSPAN32, AQP7P1, TMEM38A, MRPS10, LMO7,
CFLAR-AS1, DAG1, CPNE4, GNG5, NCEH1, WWP1, ALAS1, FAM9C, GABRB1, LETM1P2, IMPDH1P6, PCNT, CPEB4, MIR486-1, CTSLP6, PACSIN1, HCN2, ADCY5, SMIM9, FBN2, POMP, CTSLP4, SLC5A10, HRH2, CNN2P2,
PLAAT1, TACO1, CHCHD2P4, BLM, PCMT1, SLC25A20, AAK1, ACE2, TRAK2, SNORD116-12, HTRA3, SIAE, ACSS1, ESRRB, FABP2, VN1R67P, KIF21A, MYOT, AK3, SATL1, RTRAF, LDHD, ERVMER34-1, NOMO2, YBX3,
COX8C, GOLGA8S, RGS6, PLCH1-AS2, DGCR6, DSCR9, UBE2V1P3, SEC14L5, PPP1R14C, GBX2, UBBP1, SYPL2, TSFM, AGL, RIMKLA, COX4I2, RHBDL3, RPL21P103, KLHL24, KCNJ2, ATP6V1E1P1, GAPDHP65, CUL4A, HSPB1P2, SETD9,
RTL9, PRUNE1, TNNT3, AGT, SLC9C1, RILP, OR8B8, HMGB1P29, TMEM88, ITGA7, PPP1R3G, HSPA8P7, MESTP1, TSPEAR, PTGES2, MLH1, USP46, SEPTIN5, SGSM1, PSMB6, HOGA1, FASTKD5, EIF2B3

Low expression (5397):
FNDC8, API5, AP1G1, PSMG1, SPSB3, AGPAT5, AFTPH, PIH1D1, DCP1B, RETREG3, KICS2, SLBP, JARID2-AS1, ZNF653, PPP4R3B, RRP1, TFDP3, KRTAP5-9, MED16, OR5B2, TMEM60, ZNF473, MIR3188, SLC3A2, DDX49,
RFC2, LINC00398, UTP18, PRDM10, DDX23, SLC22A1, DENND4A, ADSS2, MCM7, LETMD1, LRRC56, MIR3940, CSKMT, CARS1, PPP1R10, FYRD1, RBM33, NUDCD2, LYSMD2, TRIM66, TFAP4, KRTAP5-8, YJU2, CHERP, PHF5A,
ATG2A, SEC16A, RRP36, NLE1, MAZ, CYB561A3, UBXN4, GTF2B, TNKS2, SUMF2, SLC25A38, CDHR5, SUPT5H, DHX33, RAMACL, GDI2, ZNF705G, DDX31, KRT8P11, PIDD1, IGLVIVOR22-2, PPY, CALML6, DAGLB, COG8,
RNF32, NFRKB, CCDC117, GATC, ZCCHC8, TERB1, XPC, THOC7-AS1, KLHDC4, ZC3H15, KHSRP, SMARCC1, SLC9A8, GCC1, SYNRG, PES1, CPSF7, CHST15, TCEA1, FAM169BP, POLR1B, DDX52, EAF1, PAICSP4, ARMC12,
ZNF335, CIC, KMT2B, RNF151, SLC25A28, SLC38A9, WDR91, WBP2NL, SECISBP2, CARS1-AS1, HEXIM1, PALB2, CPA5, PPAT, NFKBIL1, OCM, IL9RP3, FKBPL, WDR74, PPP2R1B, IKBKB, TOP3A, STRC, BRD2, PUS1,
HECTD3, ORC5, STIM1, SEC22B, EAF1-AS1, CCT8L1P, RPL37P2, RBM7, STRCP1, AOC2, RBM4, INTS1, PTPMT1, ERMARD, CDK11A, APRG1, DDX4, NOP14-AS1, BTBD7P1, ZNF705EP, TRAF7, FAM86KP, AVL9, DNAJC5B, NOB1,
ATF5, HSP90AA5P, TTC39B, TOLLIP-DT, SRP72, AUTS2, POM121, EYS, CYP4F35P, CNNM3, GNAQ, TTC9C, GOLGA1, GATAD2A, CDC42SE2, PWP1, MBTD1, BEND3, INO80B, TESK2, XRN1, TRIM41, ZNF33A, GARS1, CPSF4,
PDS5A, MIR5090, CLN6, ZRANB3, TMEM268, BIRC8, SEH1L, WTAP, HGS, NIFKP8, ZNF652, NOC4L, ANKRD28, PRPF19, GOLGA6B, OTUD5, HMGA1P2, RANBP10, BUB3, DKC1, PP2D1, TRIM13, MAP3K2, AKAP4, NELFCD,
SYMPK, ENO1-AS1, GREM2, TOR1AIP2, NMRK1, DRG2, OR1K1, CYP2E1, ATP2B1, GET4, PAOX, UPF1, TBC1D15, C12orf76, HTT, PINX1, TIMELESS, SAXO1, ITIH2, FZR1, ADPRM, ANKRD26P3, EIF2AK1, TRIM39, SMUG1,
ZNF324B, PPP4R3A, ELMOD3, RCL1, GAS5, PUS3, TAB3, LCT, METTL25B, SLC35E3, NUBP2, CPA6, SNX4, EHMT1, NOP58, INTS15, CRIPAK, RSBN1L, SESN2, PRSS58, IGLL1, COIL, C1orf174, RIOX2, MGRN1,
SYNGR4, TBC1D9B, ZBTB11, DBF4P1, SPIDR, NOLC1, TMEM105, TTC24, BIN1, BBC3, WASH7P, ACP4, PRIM1, LCORL, EPX, RPL37, PRAMEF6, SNHG20, RNF185-AS1, SPAST, TTC13, TENT4B, MYL6P1, TGM4, HACL1,
ZFAS1, RRP1B, MED26, SPACA3, KRR1, RNF138, GGTLC3, XAB2, SLC35E2B, PPP1R3E, FDXR, LRRC28, NIFK, CICP11, PRPF40A, ENTR1, TAF1D, TCEA1P2, PAICS, MIA2, DAXX, CCT6A2P, ABHD16A, CC2D1B, ZCCHC7,
PRPF4, EEF1A1P33, CHAMP1, TRBV6-4, RPS21, NDUFA7, ZBED4, FAM86B3P, WASH3P, RFNG, HEXIM2, R3HDM4, RBBP5, CUL7, SNHG8, NUFIP1, MIR5001, C4orf17, LPAL2, MYBBP1A, PAXIP1, DNAJB13, LIMK2, GLTPD2, TMEM238,
CYP17A1, WNT4, ZBTB35, OARD1, AMMECR1, CLASRP, CWC25, TMCO5A, ZNRF2, ORC1, PRKAB1, SLC5A6, CFL1P2, ACTR5, ZPR1, OR7E29P, WDR4, ING2, NRG4, POM121C, SLC37A4, KIAA0930, EAPP, TRMT2A, PAK1,
USP3, UPF3B, LIPJ, DCHS2, MAN2A1, TMEM80, MIS12, FAM209A, TKFC, POLL, PDIK1L, PCBP1-AS1, YAP1P1, SPOUT1, TTLL4, DMRTB1, CEP76, UPF3AP2, LENEP, TMX1, C12orf75, DCAF4, YRDC, GAK, NOP56,
ESCO1, ZNF18, CHD1L, RIMBP2, ZNF316, HORMAD2, DUSP16, PDCD2, IKZF5, AUP1, ZXDC, TAS2R60, RNF126, ANKHD1, R3HCC1L, ZSCAN29, CLEC18A, PIAS4, TCF20, EXOSC6, NOL8, H1-10, SETDB1, DYDC1, RPS6P16,
SGF29, ASB17, SRRM2-AS1, ZBTB33, POLE, FAM13A, DDX41, ZC3H3, ZSWIM8, ZNF581, DDX11, WWP2, SETD2, CAAP1, OR3A4P, RBM34, RIGI, RUFY1, PRKCQ-AS1, IRAK1, RNF185, GFOD2, SNX18P26, SLC25A25, USP42,
ZNF341, LINC00910, IPO8, SCYL3, EIF4H, ALKBH3, EEF1B2, KRT8P31, ANKRD20A5P, WDR46, EPB41L4A-AS1, VHL, ALDH3A1, ADPGK-AS1, GTF3C2, CTDP1, LAMP2, ZPBP2, PSMG4, TOP1MT, TRPC4AP, TMEM200A, MAP2K7, ADCK2, ERBIN,
KRI1, TDO2, ZC3H11A, REXO1, GGA1, H2AZP6, HCFC1-AS1, ZNF598, ACVR1B, MACO1, PKNOX1, PTRH2, TAC3, PYY, MRTO4, KCNMA1, ADAT2, STARD3, DDX19B, TM4SF19-AS1, DLEU2, RPS6KB2, DHRS7, CNIH3, GPN2,
NONO, ATG12, USP36, ZNF275, PUS10, NELFA, LEMD1-AS1, SSRP1, PTPN2, YIPF1, CHD2, CIMAP2, CNOT3, HEXD, CHAF1B, AGBL3, PIPOX, MIR3180-4, DHPS, ZC3H4, DCAF12, ATIC, ZNF384, IQCF3, SRP54,
ATP9B, NCOR1, PHLPP1, CMTM1, SRSF11, DDX56, TBC1D3H, APBB3, JTB, TRMT1, CDK7, SCAND1, MOCS3, TOR3A, REXO4, PRPF38B, CATSPERD, REM2, TRAPPC6A, WNT8B, LRFN2, ENSAP2, PHF12, SHISA7, CDC40,
POM121B, USPL1, PHRF1, RBL2, ZNF689, SNX2, C8B, PIEZO2, E4F1, RFWD3, NUP50, VRK3, HDAC3, KRTAP5-10, C9orf78, ZNF295-AS1, ELL, ACTBP14, RMC1, SDHAF1, CALML4, CSNK1D, SHANK2-AS1, C6orf62, DHX34,
GUCY2F, TOLLIP, XKRX, BLOC1S4, XPOT, STIMATE, CXCL13, CCDC174, RNA5SP123, TMEM18, RPS27, MEPCE, ANKRD12, UBE2J2, RFFL, RAMAC, GPAT4, UTP6, TRA2B, LIN28A, MKRN3, C10orf143, ZNF317, PYGO2, MIR940,
MANEAL, CNN2P1, IGFL4, NPIPB1P, RSPRY1, THOC2, DDRGK1, SLC27A2, UPK2, PILRB, EEF1B2P3, NKRF, DBF4, YBX1P4, PSEN1, AXIN1, GPATCH3, CC2D1A, TOR1B, HNRNPA3P6, GMEB2, RASSF6, SPHK2, CHD1, SNHG10,
TBC1D3F, GTF2H4, ARRDC3, UBL7-DT, SLC35E2A, RPL6P27, APEX1, HERPUD2, ALG6, DYNAP, SCAF4, USP20, GDF9, TBP, GKN2, SNHG3, SNHG29, SIMC1, C15orf40, KDM2B, ADGRF3, CLCN7, SMN1, SLC35D1, EIF1AD,
TNRC18P2, TRMT10A, CSNK2A2, APOC1, FSAF1, RFX7, TNP1, MED28, TET3, SCYL1, FBRS, ZFAND2B, ZUP1, EQTN, NPRL2, APOM, RGS14, FAM8A1, SURF6, THOC3, TNP2, MIR564, CPSF1, CCL25, IGFALS,
NPIPB7, CCDC57, GPHRB, MYH3, WHAMM, GOLGA7, TUBGCP6, PRDM15, SNX5, RSPH6A, RPL15, RNF222, XPO5, CARNMT1, YARS1, NOXRED1, THUMPD3-AS1, N4BP2L1, FAM193A, RPS3AP2, CCDC73, KXD1, TOPORS, XPO6, GCGR,
FKBP6, NLRP11, TRMO, ARSH, TBCC, ZNF485, KRTAP5-7, MAP3K19, IRGC, ANKK1, RGSL1, RNU5F-1, GOLGA2P5, U2AF1, SPMIP3, ZGRF1, MUTYH, TUBGCP3, PIP4P1, CENPW, VPS53, ACSF3, IQCB1, KASH5, CYP2F2P,
YTHDF1, BRMS1, PSMD5, UNKL, TEX19, GMEB1, RBM39, LRRN1, RBBP6, RPL39P38, SLC25A17, SRRT, KDM8, BUD13, MAP2K6, HINFP, BCDIN3D, USF1, WDR36, ANAPC5, SNAPC4, CDKN2A, AQP8, NRDE2, CDKN2AIP,
PTPN23, CDK13, TAS2R38, HIRA, ATP13A1, DRC5, VPS16, SUPT6H, TAF6L, NUP54, IQCN, TUT1, MAGEA10, NOP2, SNHG5, UTP25, CCL15, ZNF839, GAPDHP22, SP1, CSNK1G2, GGACT, SCARNA10, POLR1D, PNN,
RXRB, CRTC2, FOXH1, BORA, WASH4P, UBA6, ZMYND10-AS1, AFM, MSH3, MNX1, TENT2, LRRC37A2, SLC66A1, SNORD51, ZSCAN16, ZNF212, TRIM33, BRD8, TAS1R1, CYP27B1, MYLK-AS2, RFPL3S, RPL6, TLK1, PRR7-AS1,
NOM1, RPSAP14, EDC4, SPTY2D1, KDM6A, TMEM225B, PRR13, OCSTAMP, API5P1, ASB9P1, ZNF296, OR52W1, ZWILCH, ACTL7A, PPCDC, MED23, BMAL1, PPP1R2P6, CTAGE6, ARFGAP3, SLC10A1, ZNF429, NSUN5, RTN3, KDM5C,
ARID3B, ATXN7, ZNF852, GCC2, FGL1, ALKBH2, PTPN2P1, ZNF276, NKAPD1, ZNF740, DCST1, AIRIM, FAM217A, SKAP2, ABT1, MADCAM1, RBM43, DDX59, FAM86HP, FCAMR, RPS29, RPL21P40, DDX27, SPPL2B, SGPL1,
HNRNPA3P10, WAPL, POLR1E, BAP1, CTBP1, BRDT, ZFPL1, PTGES3, ZNF3, SLCO1B1, TMED11P, GKN1, SMAD1, DDX46, FAM76B, FAF2, HAUS3, COX19, TMBIM6, ADAM29, CYP4F2, VAC14-AS1, ZNF280C, FOXA3, CCDC137,
SF3B2, CNBD2, GNPNAT1, TTI1, RBM19, PHF8, MPLKIP, LDLRAP1, BOD1L2, PYM1, RSPH10B, BIRC6, IFNA8, PPATP1, WNT8A, NAT10, GBP6, ABHD3, MATN1-AS1, GID8, DDX51, TTPAL, ACSBG2, SPATA31J1, TMPRSS11BNL,
POLR2A, KLK4, TTC17, CCNC, C20orf173, TAT, BRD1, CD72, MIX23P5, RPL35, CCT6A3P, TMEM270, FBL, KDM4A, LINC00324, WASH2P, PSMG3, TENT4A, PNMA5, CFAP119, SENP1, KDM4A-AS1, ARF5, ZBTB48, DHRS2,
SNORD17, TTLL12, SPEN, SIRT7, ATXN2L, ZNF687, SLC36A1, GGA3, ANKRD49, H3-5, PHB1P15, DICER1, CELF1, RPL19P12, PEX16, PVRIG2P, OGFR, RPL15P3, NPM3, ZBTB2, PDP2, RBM25, RPS19, KCNG2, SRSF4,
CHRNA9, LIG1, GABPB1-AS1, MFSD12, TRIM25, WASHC4, ZFHX4-AS1, SYVN1, CHTF18, IREB2, LINC00870, CALM2P3, TRPM8, SLC35H1, DUSP23, EIF2S3, SNIP1, TMCO6, BORCS5, QRICH1, HPS4, CFAP97, USP17L11, C10orf95, FOXD4L1,
FOXP1-IT1, KRT18P25, CCNT1, WDR25, DOT1L, TRMT5, TIGD2, CAMLG, POC5, WDR89, HAUS5, DDX55, SNORD3D, LRRC37A9P, MTF2, C12orf71, HELZ, FAM91A1, ATP4A, THAP7-AS1, EXOSC2, NIP7, TRABD, CAPN15, HOXA6,
CROCCP2, EML6, TMEM260, KRTCAP3, ORMDL1, ZNF7, SLC12A3, TRMT112, CACTIN, PPM1G, AMDHD2, STX5, TSEN54, GLOD4, RAB24, MTG1, LRWD1, THUMPD1, MYO1A, XIAP, ABCC2, ZCCHC9, SH2B2, FAM86FP, LRRC37A,
AKR7A3, UHRF2, H1-7, RPS11, RPS10, CHUK, KANSL1, NSF, FMR1-AS1, HMGN2, ZFAND1, CELSR3, RPL41, TEX9, ARID4B, NONOP2, AEN, ARMC5, ALG5, PEX39, LINC00494, ZC3H7A, NHLH1, PLA2G6, SLC3A1,
MYL5, ZBTB14, RPSA, YWHAH-AS1, ENTHD1, MYG1, EBPL, MIR4687, GOLPH3L, WDR55, TFIP11, WFIKKN1, STX1A, GALNT3, FABP1, DEDD2, MSANTD1, PFAS, SNX18P13, RPL22, TEPSIN, LOC399716, RNF213, TXLNG, HMGB1P10,
TTLL8, BRME1, MRPL45P2, ITPA, PEPD, MASP2, MED13, GOSR1, SF3A3, ATP6V1A, MAML3, HNRNPF, C17orf100, RPL21P107, SF1, ZNF282, NUP214, TEX29, CNOT6L, CNOT2, RPS15, MSL2, C9, DMBX1, RNF25,
BRAT1, ZNF232, ZP3RP, TM4SF4, TP53RK, TYW5, SNORA15, CLNS1A, PEX26, LINC00907, FOXD1, RPL18, ANKRD40CL, SNX20, SIGLEC8, CCR9, JSRP1, TMEM33, DPP3, SETD1A, CEPT1, RPL13, OR2B8, MAPK8, PTP4A1
